Organism: Mus musculus
Source: Gene Ontology annotations
Aspect: molecular function
Evidence codes: IBA biological aspect of ancestor; IEA electronic annotation; IMP mutant phenotype; ISO sequence orthology; ISS sequence or structural similarity

Genes annotated directly (1):
- Cad: enables, IMP (part of 'de novo' UMP biosynthetic process) PMID:33771897; IMP (part of 'de novo' CTP biosynthetic process) PMID:33771897; IMP PMID:33771897; IEA; 3 more

GO term: dihydroorotase activity
Catalysis of the reaction: (S)-dihydroorotate + H2O = N-carbamoyl-L-aspartate + H+.
Identifier: GO:0004151
Parent terms: is a hydrolase activity, acting on carbon-nitrogen (but not peptide) bonds, in cyclic amides
